Organism: Mus musculus
Source: Rat Genome Database disease ontology annotations
Evidence codes: IAGP association of genotype and phenotype

Genes annotated directly (1):
- Trp53bp2 (transformation related protein 53 binding protein 2): IAGP from MouseDO

Further genes annotated to more specific terms (2):
- Disp1 (dispatched RND transporter family member 1)
- Gli2 (GLI-Kruppel family member GLI2)

Disease: chromosome 1q41-q42 deletion syndrome
A chromosomal deletion syndrome that has material basis in deletion of the chromosome 1q41-q42 region.
Identifier: DOID:0060412
Synonyms: 1q41-q42 microdeletion syndrome; 1q41q42 microdeletion syndrome
Parent terms: is a autosomal genetic disease; is a chromosomal deletion syndrome; is a holoprosencephaly
Child terms with annotated genes: Holoprosencephaly 10 (2)
